Organism: Mus musculus
Source: miEAA, GO Annotations indirect mature

microRNAs (6):
- mmu-miR-136-5p
- mmu-miR-669d-5p
- mmu-miR-196a-5p
- mmu-let-7a-5p
- mmu-miR-33-5p
- mmu-miR-15a-5p

microRNA set: MH2 domain binding (GO:0035500)
